# regulation of pH

Organism: Canis lupus familiaris
Source: Gene Ontology annotations
Aspect: biological process
Evidence codes: IEA electronic annotation

Any process involved in the maintenance of an internal equilibrium of hydrogen ions, thereby modulating the internal pH, within an organism or cell.

Genes annotated directly: involved in, IEA (12):
ATP6V0A4, PDK2, PDK4, SLC9A1, SLC9A2, SLC9A3, SLC9A4, SLC9A5, SLC9A6, SLC9A7, SLC9A8, SLC9A9

Further genes annotated to more specific terms (52):
- CLN3 (CLN3 lysosomal/endosomal transmembrane protein, battenin)
- SNAPIN (SNAP associated protein)
- TPCN2 (two pore segment channel 2)
- HVCN1 (hydrogen voltage gated channel 1)
- RAB20 (RAB20, member RAS oncogene family)
- SLC4A5 (solute carrier family 4 member 5)
- SLC9C2 (solute carrier family 9 member C2 (putative))
- SLC4A2 (solute carrier family 4 member 2)
- UBE3A (ubiquitin protein ligase E3A)
- ATP6V1D (ATPase H+ transporting V1 subunit D)
- ATP6V0A1 (ATPase H+ transporting V0 subunit a1)
- TMEM87A (transmembrane protein 87A)
- RAB39A (RAB39A, member RAS oncogene family)
- TM9SF4 (transmembrane 9 superfamily member 4)
- ATP6V1H (ATPase H+ transporting V1 subunit H)
- SLC4A9 (solute carrier family 4 member 9)
- CFTR (CF transmembrane conductance regulator)
- ATP6V1B2 (ATPase H+ transporting V1 subunit B2)
- CELSR3 (cadherin EGF LAG seven-pass G-type receptor 3)
- ATP6V0D1 (ATPase H+ transporting V0 subunit d1)
- ATP6V0D2 (ATPase H+ transporting V0 subunit d2)
- ATP6AP1L (ATPase H+ transporting accessory protein 1 like)
- SLC4A4 (solute carrier family 4 member 4)
- SLC4A10 (solute carrier family 4 member 10)
- CLN6 (CLN6 transmembrane ER protein)
- ATP6V1B1 (ATPase H+ transporting V1 subunit B1)
- ADCY10 (adenylate cyclase 10)
- DMXL1 (Dmx like 1)
- VMA22 (vacuolar ATPase assembly factor VMA22)
- DMXL2 (Dmx like 2)
- SLC4A1 (solute carrier family 4 member 1)
- GPR89A (G protein-coupled receptor 89A)
- VMA12 (vacuolar ATPase assembly factor VMA12)
- SLC4A7 (solute carrier family 4 member 7)
- ATP6V0A2 (ATPase H+ transporting V0 subunit a2)
- SLC4A8 (solute carrier family 4 member 8)
- VMA21 (vacuolar ATPase assembly factor VMA21)
- SLC7A11 (solute carrier family 7 member 11)
- CA7 (carbonic anhydrase 7)
- ATP6AP2 (ATPase H+ transporting accessory protein 2)
- SLC45A2 (solute carrier family 45 member 2)
- GPR39 (G protein-coupled receptor 39)
- SLC9C1 (solute carrier family 9 member C1)
- RAB7A (RAB7A, member RAS oncogene family)
- SLC4A3 (solute carrier family 4 member 3)
- PPT1 (palmitoyl-protein thioesterase 1)
- CA2 (carbonic anhydrase 2)
- LACC1 (laccase domain multifunctional purine nucleosidase 1)
- LAMP1 (lysosomal associated membrane protein 1)
- CLN5 (CLN5 intracellular trafficking protein)
- TCIRG1 (T cell immune regulator 1, ATPase H+ transporting V0 subunit a3)
- ATP6AP1 (ATPase H+ transporting accessory protein 1)

Identifier: GO:0006885
Synonyms: hydrogen ion homeostasis
Parent terms: is a monoatomic cation homeostasis; is a biological regulation
Child terms with annotated genes: pH reduction (1); regulation of intracellular pH (62)
